# SCAR complex

Organism: Xenopus laevis
Source: Gene Ontology annotations
Aspect: cellular component
Evidence codes: IEA electronic annotation

A pentameric complex that includes orthologues of human PIR121, Nap1, Abi, SCAR, and HSPC300 and regulates actin polymerization and/or depolymerization through small GTPase mediated signal transduction.

Genes annotated directly (2):
- brk1.L (BRICK1, SCAR/WAVE actin-nucleating complex subunit L homeolog): part of, IEA
- brk1.S (BRICK1, SCAR/WAVE actin-nucleating complex subunit S homeolog): part of, IEA

Identifier: GO:0031209
Synonyms: WAVE complex; WAVE regulatory complex
Parent terms: is a protein-containing complex; part of cytoplasm
